# MRX-2843

Organism: Homo sapiens
Source: Probes & Drugs

Targets (4):
- AXL (AXL receptor tyrosine kinase): biochemical pActivity 8.0
- TYRO3 (TYRO3 protein tyrosine kinase): biochemical pActivity 7.8
- FLT3 (fms related receptor tyrosine kinase 3): biochemical pActivity 8.92
- MERTK (MER proto-oncogene, tyrosine kinase): biochemical pActivity 9.01
